Organism: Homo sapiens
Source: Human Protein Atlas

Genes (153):
ACSL3, ACTL6B, ANG, ATAD1, ATXN7L2, AZIN1, BOP1, BPGM, BYSL, C11orf68, C1orf159, C1orf210, CCDC148, CCDC59, CCDC86, CENPH, CKAP5, CPS1, CSRNP3, DDX18, DDX21, DENND4A, DGAT1, DIMT1, DNAJB13,
DNTTIP1, DNTTIP2, DPH6, DPPA4, DTWD1, EBNA1BP2, EMG1, EMX1, EN1, ENSG00000264668, ERGIC2, ETV4, EXOSC10, FAM131A, FAM3A, FEZ2, FOXM1, FTSJ3, GNL2, GNL3, GON7, GPALPP1, GRWD1, GTPBP4, H1-10,
H1-2, HELZ, HERPUD2, HMGA2, IGF1R, IKBIP, INO80E, INTS4, IQGAP3, KDM6A, KLHDC9, KNOP1, KRR1, LOC122539214, LRRC23, LRRN4, LRWD1, LYAR, MAGEH1, MAPK13, MAPKBP1, METTL22, MKI67, MNDA, MPHOSPH10,
MPND, MXI1, MYO10, NIFK, NIN, NOC2L, NOC3L, NPM1, NTRK3, NUCLEOLIN, OSER1, PAPSS1, PARP10, PDCD11, PES1, PHF2, PHIP, PHLDA1, PLPP4, PPID, PRR19, PTMS, PTPN11, PWP1, RBL2,
RESF1, RIOX1, RNF169, RPF2, RPL22L1, RPL5, RRN3, RRP15, RRP1B, RSL1D1, RSL24D1, SETD7, SF3B3, SFN, SFR1, SH3TC1, SLC67A2, SMARCA4, SOSTDC1, SRFBP1, SURF2, SURF6, SUZ12, SYDE2, TIGD1,
TMA7, TMA7B, TP53TG5, TYW1, TYW1B, UBLCP1, USP36, USP46, UTP18, UTY, VAX1, WDR82, YWHAH, YWHAQ, YWHAZ, ZC3H14, ZCCHC10, ZCCHC2, ZFAND2B, ZFP41, ZNF202, ZNF300, ZNF404, ZNF668, ZNF800,
ZNF816, ZNF860, ZZZ3

Gene class: Nucleoli rim (subcellular location)
